Organism: Homo sapiens
Source: Harmonizome dataset DISEASES Text-mining Gene-Disease Association Evidence Scores
Set type: disease
Association: gene-disease associations from automated text-mining of biomedical literature
Measurement: association by text-mining

Genes (102):
- MUC2 (mucin 2, oligomeric mucus/gel-forming)
- KRT7 (keratin 7)
- KRT20 (keratin 20)
- MUC6 (mucin 6, oligomeric mucus/gel-forming (gene/pseudogene))
- CDX2 (caudal type homeobox 2)
- MUC5B (mucin 5B, oligomeric mucus/gel-forming)
- CHST5 (carbohydrate sulfotransferase 5)
- NRAS (NRAS proto-oncogene, GTPase)
- KRAS (KRas proto-oncogene, GTPase)
- HRAS (HRas proto-oncogene, GTPase)
- CHST4 (carbohydrate sulfotransferase 4)
- MUC1 (mucin 1, cell surface associated)
- RELCH (RAB11 binding and LisH domain, coiled-coil and HEAT repeat containing)
- MLH1 (mutL homolog 1)
- KLK3 (kallikrein related peptidase 3)
- TP53 (tumor protein p53)
- SYNJ2BP (synaptojanin 2 binding protein)
- MSH2 (mutS homolog 2)
- ACP3 (acid phosphatase 3)
- TRAK1 (trafficking kinesin protein 1)
- COL14A1 (collagen type XIV alpha 1 chain)
- ALK (ALK receptor tyrosine kinase)
- CDKN2A (cyclin dependent kinase inhibitor 2A)
- NOM1 (nucleolar protein with MIF4G domain 1)
- SLC22A16 (solute carrier family 22 member 16)
- CAPN9 (calpain 9)
- EGFR (epidermal growth factor receptor)
- TUB (TUB bipartite transcription factor)
- CCL25 (C-C motif chemokine ligand 25)
- EML4 (EMAP like 4)
- GLDN (gliomedin)
- STARD3 (StAR related lipid transfer domain containing 3)
- CHRDL2 (chordin like 2)
- PGAP3 (post-GPI attachment to proteins phospholipase 3)
- CHST2 (carbohydrate sulfotransferase 2)
- TCAP (titin-cap)
- NKX2-1 (NK2 homeobox 1)
- CBARP (CACN subunit beta associated regulatory protein)
- ERBB2 (erb-b2 receptor tyrosine kinase 2)
- ENO2 (enolase 2)
- FBXO8 (F-box protein 8)
- RETREG1 (reticulophagy regulator 1)
- NAPSA (napsin A aspartic peptidase)
- SCGB2A1 (secretoglobin family 2A member 1)
- PGR (progesterone receptor)
- CYP4B1 (cytochrome P450 family 4 subfamily B member 1)
- SYP (synaptophysin)
- MSH6 (mutS homolog 6)
- GAST (gastrin)
- LIF (LIF interleukin 6 family cytokine)
- ATOH1 (atonal bHLH transcription factor 1)
- FUT7 (fucosyltransferase 7)
- PMS2 (PMS1 homolog 2, mismatch repair system component)
- APOLD1 (apolipoprotein L domain containing 1)
- MACC1 (MET transcriptional regulator MACC1)
- MUC4 (mucin 4, cell surface associated)
- TRIM24 (tripartite motif containing 24)
- TMEFF2 (transmembrane protein with EGF like and two follistatin like domains 2)
- MUC7 (mucin 7, secreted)
- MUC3A (mucin 3A, cell surface associated)
- GMNN (geminin DNA replication inhibitor)
- PCNA (proliferating cell nuclear antigen)
- CTSE (cathepsin E)
- NEK8 (NIMA related kinase 8)
- PIP (prolactin induced protein)
- PPP1R1B (protein phosphatase 1 regulatory inhibitor subunit 1B)
- KRT5 (keratin 5)
- NCAM1 (neural cell adhesion molecule 1)
- NRG1 (neuregulin 1)
- SLC2A1 (solute carrier family 2 member 1)
- SRC (SRC proto-oncogene, non-receptor tyrosine kinase)
- MAGEA4 (MAGE family member A4)
- FAXDC2 (fatty acid hydroxylase domain containing 2)
- MUC16 (mucin 16, cell surface associated)
- SST (somatostatin)
- MN1 (MN1 proto-oncogene, transcriptional regulator)
- SMUG1 (single-strand-selective monofunctional uracil-DNA glycosylase 1)
- MAGEC1 (MAGE family member C1)
- TAP1 (transporter 1, ATP binding cassette subfamily B member)
- CD5 (CD5 molecule)
- ASPH (aspartate beta-hydroxylase)
- DHDH (dihydrodiol dehydrogenase)
- ESR1 (estrogen receptor 1)
- SLC3A2 (solute carrier family 3 member 2)
- GLI1 (GLI family zinc finger 1)
- ST14 (ST14 transmembrane serine protease matriptase)
- PGC (progastricsin)
- HGS (hepatocyte growth factor-regulated tyrosine kinase substrate)
- CD8B (CD8 subunit beta)
- CA7 (carbonic anhydrase 7)
- CHGA (chromogranin A)
- IKZF3 (IKAROS family zinc finger 3)
- KRT8 (keratin 8)
- SACS (sacsin molecular chaperone)
- UMPS (uridine monophosphate synthetase)
- PIK3CA (phosphatidylinositol-4,5-bisphosphate 3-kinase catalytic subunit alpha)
- PTPRC (protein tyrosine phosphatase receptor type C)
- PTEN (phosphatase and tensin homolog)
- ANXA7 (annexin A7)
- CDH1 (cadherin 1)
- MMP7 (matrix metallopeptidase 7)
- RER1 (retention in endoplasmic reticulum sorting receptor 1)

Set: mucinous adenocarcinoma
An adenocarcinoma that derives_from epithelial cells originating in glandular tissue, which produce mucin. (Human Disease Ontology, DOID_3030)
